Organism: Drosophila melanogaster
Source: Alliance of Genome Resources disease annotations
Evidence codes: IEA electronic annotation

Associated genes (27):
- ATPsyndelta (ATP synthase, delta subunit): marker via orthology, IEA based on Atp5f1d (Rno)
- CG30103 (uncharacterized protein): implicated via orthology, IEA based on NT5E (Hsa)
- CG32264 (uncharacterized protein): implicated via orthology, IEA based on PHACTR1 (Hsa)
- CG42249 (uncharacterized protein): implicated via orthology, IEA based on NT5E (Hsa)
- Gel (Gelsolin): marker via orthology, IEA based on GSN (Hsa)
- nec (necrotic): implicated via orthology, IEA based on Agt (Rno)
- NT5E-2 (Ecto-5'-nucleotidase 2): implicated via orthology, IEA based on NT5E (Hsa)
- qua (quail): marker via orthology, IEA based on GSN (Hsa)
- Sod1 (Superoxide dismutase 1): marker via orthology, IEA based on Sod1 (Rno)
- Sod2 (Superoxide dismutase 2 (Mn)): marker via orthology, IEA based on Sod2 (Rno)
- Sod3 (Superoxide dismutase 3): marker via orthology, IEA based on Sod1 (Rno)
- Spn27A (Serpin 27A): implicated via orthology, IEA based on Agt (Rno)
- Spn28B (Serpin 28B): implicated via orthology, IEA based on Agt (Rno)
- Spn28Da (Serpin 28Da): implicated via orthology, IEA based on Agt (Rno)
- Spn28F (Serpin 28F): implicated via orthology, IEA based on Agt (Rno)
- Spn31A (Serpin 31A): implicated via orthology, IEA based on Agt (Rno)
- Spn38F (Serpin 38F): implicated via orthology, IEA based on Agt (Rno)
- Spn42Dc (Serpin 42Dc): implicated via orthology, IEA based on Agt (Rno)
- Spn42Dd (Serpin 42Dd): implicated via orthology, IEA based on Agt (Rno)
- Spn43Aa (Serpin 43Aa): implicated via orthology, IEA based on Agt (Rno)
- Spn47C (Serpin 47C): implicated via orthology, IEA based on Agt (Rno)
- Spn53F (Serpin 53F): implicated via orthology, IEA based on Agt (Rno)
- Spn55B (Serpin 55B): implicated via orthology, IEA based on Agt (Rno)
- Spn88Ea (Serpin 88Ea): implicated via orthology, IEA based on Agt (Rno)
- Spn88Eb (Serpin 88Eb): implicated via orthology, IEA based on Agt (Rno)
- veil (veil): implicated via orthology, IEA based on NT5E (Hsa)
- Vkor (Vitamin-K epoxide reductase): implicated via orthology, IEA based on Vkorc1 (Rno)

Disease: hereditary arterial and articular multiple calcification syndrome
A syndrome characterized by adult onset of calcification of arteries in the lower extremities and of the hand and foot capsule joints that has material basis in homozygous or compound heterozygous mutation in the NT5E gene on chromosome 6q14.3.
Identifier: DOID:0111582
Synonyms: ACDC; arterial calcification and distal joint calcification; arterial calcification due to CD73 deficiency; arterial calcification due to deficiency of CD73; calcification of joints and arteries; CALJA
Parent terms: is a autosomal recessive disease; is a vascular disease; is a calcinosis; is a syndrome; is a arthropathy
